Gene set: PMC5644195 F13
Species: Homo sapiens
Database: Enrichr library PFOCR Pathways 2023
Study: PMC5644195
Set type: genes read from a pathway figure of a published paper
Resource: https://pfocr.wikipathways.org/

Genes (12):
- DDX17 (DEAD-box helicase 17)
- SCRIB (scribble planar cell polarity protein)
- MST1 (macrophage stimulating 1)
- DICER1 (dicer 1, ribonuclease III)
- TAFAZZIN (tafazzin, phospholipid-lysophospholipid transacylase)
- PTEN (phosphatase and tensin homolog)
- TRIO (trio Rho guanine nucleotide exchange factor)
- RHO (rhodopsin)
- LATS1 (large tumor suppressor kinase 1)
- APC (APC regulator of Wnt signaling pathway)
- AMOT (angiomotin)
- LATS2 (large tumor suppressor kinase 2)
